GO term: germ cell development
Species: Rattus norvegicus
Database: Gene Ontology annotations
Description: The process whose specific outcome is the progression of an immature germ cell over time, from its formation to the mature structure (gamete). A germ cell is any reproductive cell in a multicellular organism.
Identifier: GO:0007281
Synonyms: germ-cell development
Parent terms: is a developmental process involved in reproduction; is a cellular process involved in reproduction in multicellular organism; is a cell development; part of gamete generation
Child terms with annotated genes: spermatid development (300); germ-line stem cell division (4); oogenesis (101); oocyte development (55); genomic imprinting (26)
Aspect: biological process
Further genes annotated only to more specific terms: 405
Evidence codes: IBA biological aspect of ancestor; IEA electronic annotation; IEP expression pattern; IMP mutant phenotype; ISO sequence orthology; ISS sequence or structural similarity

Genes annotated directly (12):
- Angpt2 (angiopoietin 2): involved in, IEP PMID:18996974
- Dazl (deleted in azoospermia-like): acts upstream of or within, ISO | involved in, IEA
- Ddx4 (DEAD-box helicase 4): involved in, IBA
- Dnd1 (DND microRNA-mediated repression inhibitor 1): acts upstream of or within, ISO | involved in, IMP PMID:22655094; IEA
- Dsp (desmoplakin): involved in, ISS; IEA; ISO
- Fer (FER tyrosine kinase): involved in, IEP PMID:12700184
- Mov10l1 (Mov10 like RNA helicase 1): involved in, IEA; ISO
- Prdm14 (PR/SET domain 14): acts upstream of or within, ISO | involved in, ISO
- Rara (retinoic acid receptor, alpha): involved in, IEA; ISO
- Stau2 (staufen double-stranded RNA binding protein 2): involved in, IBA
- Tcp11 (t-complex 11): involved in, IEA; ISO
- Wt1 (WT1 transcription factor): acts upstream of or within, ISO | involved in, ISS

Genes annotated directly: acts upstream of or within, ISO (24):
- Acvr1 (activin A receptor type 1)
- Akt1 (AKT serine/threonine kinase 1)
- Bax (BCL2 associated X, apoptosis regulator)
- Bcl2l1 (Bcl2-like 1)
- Bmp4 (bone morphogenetic protein 4)
- Bmp8a (bone morphogenetic protein 8a)
- Cxcl12 (C-X-C motif chemokine ligand 12)
- Cxcr4 (C-X-C motif chemokine receptor 4)
- Ehmt2 (euchromatic histone lysine methyltransferase 2)
- Ercc1 (ERCC excision repair 1, endonuclease non-catalytic subunit)
- Fancc (FA complementation group C)
- Lin28a (lin-28 RNA binding posttranscriptional regulator A)
- Map7 (microtubule-associated protein 7)
- Msh2 (mutS homolog 2)
- Mtor (mechanistic target of rapamycin kinase)
- Oxct2a (3-oxoacid CoA transferase 2A)
- Prdm1 (PR/SET domain 1)
- Prss42 (serine protease 42)
- Rps6kb1 (ribosomal protein S6 kinase B1)
- Smad5 (SMAD family member 5)
- Tdrd6 (tudor domain containing 6)
- Tdrd7 (tudor domain containing 7)
- Tial1 (Tia1 cytotoxic granule-associated RNA binding protein-like 1)
- Zfx (zinc finger protein X-linked)

Genes annotated directly: involved in, ISO (6):
Rnf2 Npr2 Hils1 Tdrd1 Dzip1 Nanos3

Genes annotated directly: involved in, IEA (7):
- Btbd35f28 (BTB domain containing 35, family member 28)
- Gmcl1 (germ cell-less 1, spermatogenesis associated)
- Tdrd5 (tudor domain containing 5)
- Bmp8b (bone morphogenetic protein 8b)
- Snrnp27 (small nuclear ribonucleoprotein U4/U6.U5 subunit 27)
- Btbd35f9 (BTB domain containing 35, family member 9)
- Boll (boule RNA binding protein)
